CHEMBL2323507
Homo sapiens, Probes & Drugs

Targets (6):
- AKR1C1 (aldo-keto reductase family 1 member C1): biochemical pActivity 4.75
- AKR1C2 (aldo-keto reductase family 1 member C2): biochemical pActivity 6.34
- AKR1C3 (aldo-keto reductase family 1 member C3): biochemical pActivity 6.89
- AKR1C4 (aldo-keto reductase family 1 member C4): biochemical pActivity 5.46
- AR (androgen receptor): cellular pActivity 9.82
- PTGS1 (prostaglandin-endoperoxide synthase 1): biochemical pActivity 4.0
